GO term: Arp2/3 complex-mediated actin nucleation
Species: Schizosaccharomyces pombe
Database: Gene Ontology annotations
Description: The actin nucleation process in which actin monomers combine to form a new branch on the side of an existing actin filament; mediated by the Arp2/3 protein complex and its interaction with other proteins.
Identifier: GO:0034314
Synonyms: actin filament branch nucleation; branched actin filament nucleation
Parent terms: is a actin nucleation
Aspect: biological process
Evidence codes: EXP inferred from experiment; IBA biological aspect of ancestor; IDA direct assay; IEA electronic annotation; IMP mutant phenotype

Genes annotated directly (11):
- arc1 (ARP2/3 actin-organizing complex WD repeat subunit Sop2): involved in, IDA PMID:16087707; IDA PMID:18640983; IDA PMID:21642440; IEA; 1 more
- arc2 (ARP2/3 actin-organizing complex subunit Arc34): involved in, IDA PMID:16087707; IDA PMID:18640983; IDA PMID:21642440; IEA; 1 more
- arc3 (ARP2/3 actin-organizing complex subunit Arc21): involved in, IDA PMID:16087707; IDA PMID:18640983; IDA PMID:21642440; IEA; 1 more
- arc4 (ARP2/3 actin-organizing complex subunit Arc4): involved in, IDA PMID:16087707; IDA PMID:18640983; IDA PMID:21642440; IEA; 1 more
- arc5 (ARP2/3 actin-organizing complex subunit Arc5): involved in, IDA PMID:16087707; IDA PMID:18640983; IDA PMID:21642440; IEA; 1 more
- arp2 (ARP2/3 actin-organizing complex actin-related protein subunit Arp2): involved in, IDA PMID:16087707; IDA PMID:18640983; IDA PMID:21642440; IDA PMID:21676862; 2 more
- arp3 (ARP2/3 actin-organizing complex actin-related protein subunit Arp3): involved in, IDA PMID:16087707; IDA PMID:18640983; IDA PMID:21676862; IBA; 1 more
- bzz1 (diacylglycerol-binding protein Bzz1): involved in, IMP PMID:21885283; IBA
- dip1 (endocytosis protein Dip1): involved in, EXP PMID:30471998
- vrp1 (verprolin): involved in, EXP PMID:16087707
- wsp1 (actin assembly factor): involved in, EXP PMID:16087707; IDA PMID:21676862

Complexes and other annotated entities (1):
- Actin-related protein 2/3 complex: involved in, IDA PMID:16087707
